# mmu-miR-346-3p

Organism: Mus musculus
Source: DIANA-TarBase v9

Targets supported by HITS-CLIP (1):
- Zfp800 (zinc finger protein 800)
